mmu-miR-3059-3p
Mus musculus, DIANA-TarBase v9

Targets supported by HITS-CLIP (4):
Pigm, Smc3, Tmbim6, Kmt2c
